Adipocyte progenitor cell, Adipose tissue
Mus musculus, CellMarker 2.0

Papers: Identification of Metabolically Distinct Adipocyte Progenitor Cells in Human Adipose Tissues. Cell reports 2019 (PMID 31042478) | Single-cell analysis of human adipose tissue identifies depot and disease specific cell types. Nature metabolism 2020 (PMID 32066997) | Vascular smooth muscle-derived Trpv3 progenitors are a source of cold-induced thermogenic adipocytes +. Nature metabolism 2021 (PMID 33846638)
Tissue: Adipose tissue
Condition: normal

Marker genes (11):
- Pdgfrβ: experiment (PMID 33846638)
- Fabp4 (fatty acid binding protein 4, adipocyte): experiment (PMID 32066997)
- Atxn1 (ataxin 1): reported as Sca1; experiment (PMID 31042478)
- Scarb1 (scavenger receptor class B, member 1): reported as CD36; experiment (PMID 32066997)
- Cd24a (CD24a antigen): experiment (PMID 31042478)
- Apoe (apolipoprotein E): experiment (PMID 32066997)
- Cd34 (CD34 antigen): experiment (PMID 31042478)
- Ly6a (lymphocyte antigen 6 family member A): reported as Sca-1; experiment (PMID 33846638)
- Cd81 (CD81 antigen): experiment (PMID 33846638)
- Itgb1 (integrin beta 1 (fibronectin receptor beta)): reported as CD29; experiment (PMID 31042478)
- Cebpb (CCAAT/enhancer binding protein beta): experiment (PMID 32066997)
